# molecular sensor activity

Organism: Canis lupus familiaris
Source: Gene Ontology annotations
Aspect: molecular function
Evidence codes: IBA biological aspect of ancestor; IEA electronic annotation

Binding to a molecule and eliciting a change in the protein's activity in response to the intracellular level of that molecule.

Genes annotated directly (3):
- ADCY10 (adenylate cyclase 10): enables, IBA; IEA
- CASTOR1 (cytosolic arginine sensor for mTORC1 subunit 1): enables, IEA
- PYROXD1 (pyridine nucleotide-disulphide oxidoreductase domain 1): enables, IEA

Further genes annotated to more specific terms (52):
OSBPL1A RILP EGLN2 RAD51D SYT6 RAD51 EFHB SYT2 MSH4 RAD51C SCN7A MSH3 RAD23B EFHD1 MSH5 ICA1L SYT4 MICU3 DMC1 GCN1 SAR1B SAR1A MLH3 SIRT6 MICU1
XRCC3 DCTN1 MLH1 PKD2L1 SLC39A4 SYT3 EFCAB9 PMS2 RAD51B SYT11 SYT8 XPC SYT10 MSH2 LOC489080 SYT13 MSH6 XRCC2 TRPV4 GCKR PICK1 AUNIP MICU2 PMS1 GLTP
NDUFS2 SLC38A9

Identifier: GO:0140299
Synonyms: small molecular sensor activity; small molecule sensing activity
Parent terms: is a molecular function regulator activity
Child terms with annotated genes: osmosensor activity (3); oxygen sensor activity (2); lipid sensor activity (5); membrane curvature sensor activity (2); DNA damage sensor activity (20); metal ion sensor activity (16); amino acid sensor activity (2); glucose sensor activity (1); stalled ribosome sensor activity (1)
